GO term: negative regulation of cytoplasmic translational initiation in response to stress
Species: Nakaseomyces glabratus CBS 138
Database: Gene Ontology annotations
Description: Any process that stops, prevents or reduces the rate of cytoplasmic translation initiation as a result of a stimulus indicating the organism is under stress.
Identifier: GO:1990625
Parent terms: is a negative regulation of translation in response to stress; is a negative regulation of translational initiation in response to stress; is a negative regulation of cytoplasmic translational initiation; is a regulation of cytoplasmic translational initiation in response to stress
Aspect: biological process
Evidence codes: IEA electronic annotation

Genes annotated directly: acts upstream of or within, IEA (4):
- CAGL0L02915g
- CAGL0M08844g
- GCN2 (serine/threonine-protein kinase GCN2)
- HOG1 (mitogen-activated protein kinase HOG1)
